# negative regulation of sprouting angiogenesis

Organism: Danio rerio
Source: Gene Ontology annotations
Aspect: biological process
Evidence codes: IMP mutant phenotype

Any process that stops, prevents or reduces the frequency, rate or extent of sprouting angiogenesis.

Genes annotated directly (2):
- arhgap18 (Rho GTPase activating protein 18): acts upstream of or within, IMP PMID:25425145
- sars1 (seryl-tRNA synthetase 1): involved in, IMP PMID:19423848

Identifier: GO:1903671
Synonyms: down regulation of sprouting angiogenesis; down-regulation of sprouting angiogenesis; downregulation of sprouting angiogenesis
Parent terms: is a negative regulation of angiogenesis; is a regulation of sprouting angiogenesis
Regulates: negatively regulates sprouting angiogenesis
